Organism: Gallus gallus
Source: miEAA, miRBase Seed family mature

microRNAs (2):
gga-miR-6643-5p gga-miR-7452-5p

microRNA set: CAGGGCU
